GO term: gap junction channel activity
Species: Homo sapiens
Database: Gene Ontology annotations
Description: A wide pore channel activity that enables a direct cytoplasmic connection from one cell to an adjacent cell. The gap junction can pass large solutes as well as electrical signals between cells. Gap junctions consist of two gap junction hemi-channels, or connexons, one contributed by each membrane through which the gap junction passes.
Identifier: GO:0005243
Synonyms: innexin channel activity
Parent terms: is a wide pore channel activity
Child terms with annotated genes: gap junction hemi-channel activity (4); gap junction channel activity involved in cell communication by electrical coupling (7)
Aspect: molecular function
Evidence codes: IBA biological aspect of ancestor; IDA direct assay; IEA electronic annotation; ISS sequence or structural similarity; NAS non-traceable author statement; TAS traceable author statement

Genes annotated directly (11):
- GJB2 (gap junction protein beta 2): enables, IDA PMID:12767933; IDA PMID:21094651; IBA; IEA
- GJB6 (gap junction protein beta 6): enables, IDA PMID:12767933; IBA
- GJB4 (gap junction protein beta 4): enables, IEA; ISS; IBA
- GJB7 (gap junction protein beta 7): enables, IDA PMID:12064583; IBA
- GJA10 (gap junction protein alpha 10): enables, IBA; IEA
- GJB3 (gap junction protein beta 3): enables, NAS PMID:9704026; IBA
- GJA1 (gap junction protein alpha 1): enables, IDA (part of cell communication by electrical coupling) PMID:16790700; IDA (part of cell communication by electrical coupling) PMID:1696265; IDA (part of cell communication by electrical coupling) PMID:23348765; IDA PMID:29366904; 2 more
- GJA3 (gap junction protein alpha 3): enables, IEA; IBA
- GJB1 (gap junction protein beta 1): enables, TAS; IBA
- GJC2 (gap junction protein gamma 2): enables, IBA; IEA
- GJA8 (gap junction protein alpha 8): enables, IDA PMID:19756179; IBA; IEA

Genes annotated directly: enables, IBA (8):
GJA4, GJA9, GJB5, GJC1, GJC3, GJD2, GJD4, GJE1

Genes annotated directly: enables, IEA (4):
- PANX2 (pannexin 2)
- GJD3 (gap junction protein delta 3)
- PANX1 (pannexin 1)
- GJA5 (gap junction protein alpha 5)

Further genes annotated to more specific terms (1):
- PANX3 (pannexin 3)
